Organism: Arabidopsis thaliana
Source: AGRIS AtRegNet

Unconfirmed direct targets, activated, PMID 25265867 (1):
VND7

Transcription factor: SAC51 (AT5G64340)
